# hyaluronan

Organism: Homo sapiens
Source: Harmonizome dataset GeneRIF Biological Term Annotations
Set type: biological term
Association: gene-biological term associations from literature-supported statements describing functions of genes
Measurement: association by literature curation

Genes (97):
ABCB1, ABCC5, ACAN, ADORA2B, AKT1, AMBP, AR, BMP7, BSG, C1QBP, CCND1, CD163, CD19, CD209, CD44, CDH2, CEMIP, CP, CXCL10, CXCL8, EGFR, ERBB2, ETV5, FASLG, FBN1,
FGF2, FN1, HABP2, HAPLN1, HAS1, HAS2, HAS3, HGF, HMMR, HSPA1A, HSPA1B, HYAL1, HYAL2, ICAM1, ID2, IGF1R, IL10, IL1B, IL4, IQGAP1, ITIH1, ITIH2, JUN, KCNJ5, KLK1,
LAYN, LOX, LYVE1, MAF, MAPK14, MIR23A, MIRLET7G, MMP13, MMP14, MMP2, MMP3, MMP7, MMP9, MSLN, MST1R, NFKB1, NFKBIA, OLR1, PDGFRB, PTGDR, PTK2, PTX3, RAB10, SDC1, SERPINE1,
SOD3, SP1, SP3, SPP1, STAB2, STAT1, SUDS3, TGFA, TGFB1, TGFBR1, THBS1, TIMP1, TLR2, TLR4, TNF, TNFAIP6, TWIST1, UGDH, USP17L9P, VCAM1, VCAN, VEGFA
